GO term: positive regulation of translation in response to endoplasmic reticulum stress
Species: Caenorhabditis elegans
Database: Gene Ontology annotations
Description: Any process that activates, or increases the frequency, rate or extent of translation as a result of endoplasmic reticulum stress.
Identifier: GO:0036493
Synonyms: positive regulation of translation in response to ER stress
Parent terms: is a positive regulation of translation in response to stress; is a regulation of translation in response to endoplasmic reticulum stress
Aspect: biological process
Evidence codes: IBA biological aspect of ancestor

Genes annotated directly (1):
- nck-1 (NCK (Non-Catalytic region of tyrosine Kinase) adaptor protein family): involved in, IBA
